microRNA set: SLC39A13
Species: Homo sapiens
Database: miEAA, NPInter mature

microRNAs (37):
hsa-miR-101-3p hsa-miR-1262 hsa-miR-128-3p hsa-miR-183-3p hsa-miR-191-3p hsa-miR-21-3p hsa-miR-214-3p hsa-miR-216a-3p hsa-miR-2278 hsa-miR-27a-3p hsa-miR-27b-3p hsa-miR-29a-3p hsa-miR-29b-2-5p hsa-miR-29c-3p hsa-miR-3065-3p hsa-miR-3120-3p hsa-miR-3153 hsa-miR-362-3p hsa-miR-3681-3p hsa-miR-488-3p hsa-miR-491-3p hsa-miR-545-3p hsa-miR-568 hsa-miR-570-3p hsa-miR-588
hsa-miR-589-3p hsa-miR-590-3p hsa-miR-593-3p hsa-miR-600 hsa-miR-646 hsa-miR-7-1-3p hsa-miR-7-2-3p hsa-miR-761 hsa-miR-767-3p hsa-miR-885-3p hsa-miR-93-3p hsa-miR-98-5p
